Organism: Homo sapiens
Source: GenCC gene-disease validity submissions

Genes (2):
- MRE11 (MRE11 double strand break repair nuclease): supportive (autosomal recessive, Orphanet) PMID:21227757
- RAD50 (RAD50 double strand break repair protein): limited (autosomal recessive, Ambry Genetics); strong (autosomal recessive, Labcorp Genetics (formerly Invitae)) PMID:3221237 PMID:19409520; limited (autosomal recessive, G2P) PMID:19409520; strong (autosomal recessive, PanelApp Australia) PMID:19409520 PMID:32212377; 1 more

Disease: Nijmegen breakage syndrome-like disorder
Identifier: MONDO:0013118
